Organism: Schizosaccharomyces pombe
Source: PomBase single-locus phenotype annotations
Further genes annotated only to more specific terms: 324

Genes whose perturbation gives this phenotype (2):
- rhp6 (ubiquitin-conjugating enzyme E2 2): rhp6+ (wild_type, Overexpression, reporter gene assay) PMID:12417737
- ubc15 (ubiquitin-conjugating enzyme Ubc15): ubc15+ (wild_type, Overexpression, reporter gene assay) PMID:12417737

Phenotype: abnormal chromatin silencing at centromere
A transcription regulation phenotype observed in the vegetative growth phase of the life cycle in which chromatin silencing is abnormal in centromeric regions. Chromatin silencing is the observed effect of processes that repress transcription in a region of the genome that is normally assembled into heterochromatin or CENP-A-containing chromatin (the latter is found at the centromere central core).
Identifier: FYPO:0000146
Synonyms: abnormal chromatin silencing at centromere during vegetative growth
Parent terms: is a abnormal chromatin silencing
Child terms with annotated genes: abnormal chromatin silencing at centromere outer repeat (300); decreased chromatin silencing at centromere (295); increased chromatin silencing at centromere (31); abolished chromatin silencing at centromere inner repeat (3)
